THSD1 (Homo sapiens): relations recorded in curated interaction databases

THSD1 interacts with GJA1 (BioGRID) [PMID 34079125]; KCNJ2 (IntAct) [PMID 32541000]; RAB11A (BioGRID) [PMID 34079125].
THSD1 is in a complex with PTK2 (CORUM) [PMID 29069646]; TLN1 (CORUM) [PMID 29069646]; VCL (CORUM) [PMID 29069646].